Set: 12687021-Figure1
Species: Homo sapiens
Database: Harmonizome dataset GeneSigDB Published Gene Signatures
Study: PMID:12687021
Link: http://genesigdb.org/genesigdb/signaturedetail.jsp?signatureId=12687021-Figure1
Set type: PubMedID
Association: gene-PubMedID associations by PubMedID of publication reporting gene signature
Measurement: association by data aggregation

Genes (43):
- ACSL5 (acyl-CoA synthetase long chain family member 5)
- ACTR3 (actin related protein 3)
- ANKRD13A (ankyrin repeat domain 13A)
- AP2M1 (adaptor related protein complex 2 subunit mu 1)
- CD74 (CD74 molecule)
- CSE1L (chromosome segregation 1 like)
- CSNK2B (casein kinase 2 beta)
- CTSH (cathepsin H)
- DLC1 (DLC1 Rho GTPase activating protein)
- DST (dystonin)
- FAM162A (family with sequence similarity 162 member A)
- FOLR1 (folate receptor alpha)
- GPD1L (glycerol-3-phosphate dehydrogenase 1 like)
- GPN1 (GPN-loop GTPase 1)
- GYG1 (glycogenin 1)
- HLA-DRB1 (major histocompatibility complex, class II, DR beta 1)
- HMGA1 (high mobility group AT-hook 1)
- LMO3 (LIM domain only 3)
- LMO7 (LIM domain 7)
- MDH1 (malate dehydrogenase 1)
- MLPH (melanophilin)
- MMP7 (matrix metallopeptidase 7)
- MUC1 (mucin 1, cell surface associated)
- NKX2-1 (NK2 homeobox 1)
- NME1 (NME/NM23 nucleoside diphosphate kinase 1)
- NR2C2 (nuclear receptor subfamily 2 group C member 2)
- PARL (presenilin associated rhomboid like)
- PCBP1 (poly(rC) binding protein 1)
- PCCB (propionyl-CoA carboxylase subunit beta)
- PFN2 (profilin 2)
- PPP1CC (protein phosphatase 1 catalytic subunit gamma)
- PRC1 (protein regulator of cytokinesis 1)
- PSMD14 (proteasome 26S subunit, non-ATPase 14)
- RAN (RAN, member RAS oncogene family)
- RHBDF1 (rhomboid 5 homolog 1)
- RSL24D1 (ribosomal L24 domain containing 1)
- SELENBP1 (selenium binding protein 1)
- SFTA3 (surfactant associated 3)
- SFTPB (surfactant protein B)
- TOMM5 (translocase of outer mitochondrial membrane 5)
- TSSK2 (testis specific serine kinase 2)
- UQCRFS1 (ubiquinol-cytochrome c reductase, Rieske iron-sulfur polypeptide 1)
- YBX1 (Y-box binding protein 1)
